Xeroderma Pigmentosum
Homo sapiens, DisGeNET, curated associations

UMLS: C0043346
Class: Congenital Abnormality

Associated genes (4):
- XPA (XPA, DNA damage recognition and repair factor): score 0.70; CTD; 1 papers
- XPC (XPC complex subunit, DNA damage recognition and repair factor): score 0.70; CTD; 1 papers
- POLH (DNA polymerase eta): score 0.60; CTD; 1 papers
- ERCC1 (ERCC excision repair 1, endonuclease non-catalytic subunit): score 0.37; GENOMICS_ENGLAND; 2 papers
